Transcription factor: ZNF749 (zinc finger protein 749)
Species: Homo sapiens
Database: ChEA3 tissue library, breast
Content: genes co-expressed with the factor in samples of this tissue

Co-expressed genes (300):
NEUROD6, TRBV2, IGLC4, RP11-671E7.1, IL6RP1, XXYAC-YR12DB5.1, PRAMEF29P, LELP1, RP11-46I8.1, BX682235.1, PRPF19P1, AC005008.3, MUPP, HTR3D, CTD-2017D15.1, HMGN2P19, TULP3P1, CTC-412M14.6, RP11-451O18.1, COL11A2P1, RNPS1P1, RP13-228J13.10, RP11-555H23.1, RP11-8L8.1, OR5G1P,
MED15P3, OR9G3P, PAXBP1P1, BCRP9, RP11-972P1.8, SERPINA7P1, OSTCP2, IGHV1OR21-1, SEC14L2, ALOX12P1, PRADC1P1, FNBP1P1, RP11-101B14.1, FRMD8P1, TAAR4P, RP11-221H10.2, TREML5P, NXF5, ZNF416, BFSP2, WHRN, ADGRF5P2, RP11-379P1.4, NDUFB4P4, MTCO3P46,
RP11-641A6.5, POLR2KP2, RP11-561B11.1, ATP5PDP4, RP11-406A20.5, IGLV3-31, METTL17, DUTP4, ZNF335, KB-288A10.19, MTND4LP21, RP1-229K20.8, WNT10A, CXCR3, RP11-109E12.4, KRT18P13, EEF1A1P19, IFNA13, GPR33, OR5M1, PCDHB19P, CIAO2AP1, KRTAP4-7, CTD-2564P9.3, DDTP1,
SUMO2P7, RP11-330M2.3, CYCSP32, RPS26P21, MTAPP1, TMEM81, RP11-134K13.2, RNF113A, LRWD1, OR4S1, RP1-229K20.9, GRXCR1, CBY2, BPY2, BPY2B, BPY2C, RP11-382N13.6, AC073464.6, AC244489.1, RP11-393N4.2, IFITM4P, ARB2BP, FAM186A, IQCF6, TNPO1P1,
NPIPA8, MTND5P41, ZNF561, RPL12P44, USP17L1, CFL1P6, TRAV8-6, PPY2P, ABRA, SNX11, RP11-727F15.14, ZNF418, RP11-456A14.1, NOX3, BACH2, ST13P18, RPS20P22, OR7E149P, NSFL1C, RP11-627D16.2, RP11-748H22.2, RPS3P6, ZNF971P, GHRL, ZSCAN26,
TRBV3-1, USP38, CHRNB3, KCTD2, AC108039.3, RP11-420K14.3, RP11-778D9.4, GZMOP, RP11-373E16.1, CYTH2, UCMA, RP11-80H18.3, RP11-23F23.3, SUGP1, GAPDHP41, RTP5, RP1-305G21.1, ZNF92P1Y, LENEP, OR2I1, RP11-19G24.2, OR51A10P, KCTD5, KIF21B, CLDN18,
WASF4P, BOD1P1, RPL23AP60, DUXAP11, RPEP3, REEP1, ATP6V1F, PRAMEF9, CTD-2063L20.1, CST12P, THEMIS3P, ZBTB49, CNIH3, RP11-338C15.2, OR5G4P, HORMAD2, RPL13P2, UBE2L4, LAIR2, RBBP8P1, CEP120, PIWIL2, ACTG1P17, IFNL1, RPL15P21,
PKMP1, USP32P3, AC079250.1, PPIAP33, ZNF141, RP11-115L11.1, RP11-325E5.4, THUMPD3P1, CTD-2331H12.8, MUCL3, C4orf50, TNRC18P3, TRIM53CP, EEF1A1P1, CYTH1, C14orf119, RP11-232L2.1, AC006538.4, RP11-113D19.9, RNF34, AC087499.5, ASZ1, RPL7P60, PLPP6, RP11-12J10.3,
RP13-685P2.8, OR12D2, NPM1P33, NHEJ1, RP11-85G20.1, STAT5B, RP11-599B13.6, RP11-75L1.2, RPL5P32, DSCR4, FAM209B, BEST4, RGPD4, SPRYD7, RP1-47A17.1, RBM14-RBM4, MUC22, RPL14P1, NOL10, GRM7, RP11-436H11.1, RPL5P22, PRAMEF13, ZNF831, SNX19P3,
PABPC3, RPS2P7, NPM1P9, KRTAP9-6, RP11-297L17.6, PPP4R1L, NOP56P3, REXO1L8P, RPS26P13, SELPLG, JMJD6, RP11-339A11.3, RBBP5, RGPD8, RP1-199J3.5, NPM1P48, NPM1P18, CAPN7, HSPA13, RP11-405A12.1, ZNF736P1Y, ZNF134, ZNF417, YBX1P2, RP11-259F16.3,
VPS54, DCAF12L1, NPM1P12, RP11-16E23.4, NPM1P35, CPNE4, RPL8P2, EEF1A1P3, NPM1P6, XPO6, ELOBP2, CYP4F32P, RP11-68D16.2, LYPLA1P3, RP11-203M5.6, PRDX2P4, AP002381.2, NIFKP6, RP11-157K17.5, NPM1P22, AC002543.2, AC020550.7, RPL21P123, SUMO1P2, RP11-344L21.1,
RPS12P28, NDUFA5P7, OR5D2P, RP11-195C7.2, TAS2R40, RP11-484D4.3, NPM1P45, RP11-325E14.2, AC068522.4, XXBAC-BPG181M17.5, GPR155, RP11-33A14.3, RP1-232L24.4, IGHVII-44-3, RPL5P28, AC112198.1, IGLVV-58, HSFY2, PABPC1P4, CEP57L1P1, RPL23AP15, ZNF530, RP11-286H14.4, TSHR, RP11-553P9.1
